Organism: Homo sapiens
Source: Enrichr library DisGeNET
Set type: genes associated with a disease
Resource: https://www.disgenet.org

Genes (354):
AHI1, ISYNA1, NR4A3, IMPG2, GM2A, KLHL7, RPE65, NOS2, MMRN1, TINF2, IL6, ANGPT2, NFATC4, RPGR, AQP4, CDK16, TUB, CYP1B1, LRAT, SAGE1, ABCB6, PRCD, CRYAB, ALB, CNTF,
MMP9, BBS4, SOD1, SELP, COL9A1, HLA-DQB1, MIR320A, CSF2, GCK, TCF7L2, ARL6, TFPT, ADAMTS18, TNF, ICAM1, RLBP1, CERKL, BEST1, ERCC3, C5AR1, RBP4, AQP1, LAMP2, ABCC8, TST,
CX3CL1, IL2, IL1B, VIM, HIF1A, MEF2A, PDGFB, ADRB2, ASXL1, MIR183, TUBGCP6, DPM1, RPE, PITPNM3, RPGRIP1, ANXA2, ROBO1, IL37, MOK, PLOD1, FGF2, NOS3, CYP2C19, SERPINE1, NPY,
PON1, OCLN, CYP2C18, RD3, IGF1, RPSA, PTPRC, BCL2, SCARA5, CCL2, FN1, MMP2, MAK, IGFBP3, RP1L1, COL2A1, LGALS1, KDR, CA4, SLC9C1, TM7SF2, PRPH2, KIF11, MYO5A, MIR96,
TREX1, GAD2, TULP1, NTRK1, ACE, CYP2C9, RGS9, MT-CO2, ITM2B, CDHR1, CAST, PROM1, ALOX15, RDH12, ANGPT1, TAAR5, THY1, COL11A1, BBS1, ALDH3A2, SEMA3C, PTCH1, CRB1, NEU1, AMD1,
TXN2, CRX, TEK, HGF, COL8A1, PPARG, EFNB2, CHRM3, NXNL1, POLE4, CDH3, PRPH, NRDC, MAP2K3, BBS2, ATXN1, AP5Z1, PLG, POLA1, CCND1, CNGA3, ZNF385A, IFNA2, HMOX1, DDI2,
BRAF, AMD1P2, PDE6C, VHL, KRAS, NYX, C1QTNF5, PKD2, VSX1, NOX1, NOTCH3, ADA, CYBB, CLN3, SEMA6A, GUCY2D, PLD2, CXCL8, CCN2, SIRT1, HEXB, AKR1B1, GFAP, PRPF31, MAPKAPK3,
LAMB2, TXNIP, AGT, POLD4, MMACHC, SDCCAG8, CD59, ANGPTL4, IMPG1, COL8A2, APOE, CSF3, SLC24A1, PEX7, AGXT, RPS27A, SLC4A4, RAC1, MPDZ, HLA-DRB1, RCVRN, CASP3, CTNS, DRAM2, MERTK,
CD40, VEGFB, PNPLA2, ALOX12, SLC24A2, ERCC4, ALDH2, UBC, EDN1, ADGRV1, PPP3CA, UCP1, KL, SLC2A1, ALOX5, SAR1B, ATF6, ARL13B, NDP, APOC3, RGS9BP, SLC6A6, MCOLN1, NES, DIANPH,
ABCA4, PON2, PLIN2, CAV1, USH2A, NRG4, PROCR, DECR1, MIR27B, CCN1, MMP12, MIR182, PTGS2, DDX46, HLA-A, ATOH7, MT-ATP6, SCLC1, KCNV2, HDAC9, LAMA1, TP53, PPARGC1A, FAM161A, CCNA2,
SERPINA3, INSR, IDUA, CFB, GH1, MTTP, CABP4, ERCC2, CXCL12, ERG, PDZD7, RBM45, TIMP3, CAT, ENPP1, NRL, REN, MTNR1A, SST, FGFR1, PSMD9, TSPAN12, USP11, RS1, FZD4,
SNRNP200, DDHD1, RAPGEF3, RHO, EFEMP1, HPSE, HP, SERPINB2, BMP4, INS, ADH1B, ABCA12, RP1, OR10A4, EPO, EPHB4, NFE2L2, KCNJ11, NR2E3, LAMC2, AIPL1, DKK1, CHAT, SERPINF1, AGBL5,
MTRR, FGF13, JAM3, CFH, MTHFR, ROM1, PDX1, PCARE, UCHL1, TNFRSF12A, RDH5, EYS, TSPO, UNC119, NFATC2, DHX16, TRIM32, NPY2R, ATF4, TENT5A, PLA2G6, MFSD8, COL4A5, ENO2, GHSR,
CACNA1F, ERCC5, BCO1, NR1D1, HBB, DCT, IMPDH1, GRK1, PDC, VEGFC, SPARC, TTPA, AGER, ALMS1, VPS51, PLXNA2, VEGFA, ARRB2, PHYH, MEF2C, CHM, GRB2, ABCC6, OTX2, RBP3,
PROS1, STAT3, MMP10, ADAM9

Set: Retinal Diseases
